Organism: Homo sapiens
Source: Harmonizome dataset Reactome Pathways 2024
Set type: pathway
Association: protein-pathway associations from curated pathways
Measurement: association by literature curation

Genes (22):
- PPP2R1A (protein phosphatase 2 scaffold subunit Aalpha)
- CDK1 (cyclin dependent kinase 1)
- ORC1 (origin recognition complex subunit 1)
- POLA2 (DNA polymerase alpha 2, accessory subunit)
- ORC6 (origin recognition complex subunit 6)
- PRIM2 (DNA primase subunit 2)
- PRIM1 (DNA primase subunit 1)
- ORC3 (origin recognition complex subunit 3)
- PPP2CA (protein phosphatase 2 catalytic subunit alpha)
- E2F1 (E2F transcription factor 1)
- ORC2 (origin recognition complex subunit 2)
- PPP2R1B (protein phosphatase 2 scaffold subunit Abeta)
- ORC5 (origin recognition complex subunit 5)
- POLA1 (DNA polymerase alpha 1, catalytic subunit)
- RB1 (RB transcriptional corepressor 1)
- PPP2R3B (protein phosphatase 2 regulatory subunit B''beta)
- TFDP2 (transcription factor Dp-2)
- CCNB1 (cyclin B1)
- ORC4 (origin recognition complex subunit 4)
- PPP2CB (protein phosphatase 2 catalytic subunit beta)
- TFDP1 (transcription factor Dp-1)
- MCM8 (minichromosome maintenance 8 homologous recombination repair factor)

Set: E2F mediated regulation of DNA replication
Link: https://reactome.org/PathwayBrowser/#/R-HSA-113510
